Organism: Xenopus tropicalis
Source: Gene Ontology annotations
Aspect: biological process
Evidence codes: IBA biological aspect of ancestor; IEA electronic annotation

Genes annotated directly (1):
- nup88 (nucleoporin 88kDa): acts upstream of or within, IEA | involved in, IBA

Genes annotated directly: involved in, IBA (4):
xpo1, nmd3, npm1, sdad1

GO term: ribosomal large subunit export from nucleus
The directed movement of a ribosomal large subunit from the nucleus into the cytoplasm.
Identifier: GO:0000055
Synonyms: ribosomal large subunit export from cell nucleus; ribosomal large subunit export out of nucleus; ribosomal large subunit transport from nucleus to cytoplasm; ribosomal large subunit-nucleus export
Parent terms: is a ribosomal subunit export from nucleus
